# tubulin binding

Organism: Danio rerio
Source: Gene Ontology annotations
Aspect: molecular function
Evidence codes: IBA biological aspect of ancestor; IEA electronic annotation; ISS sequence or structural similarity

Binding to monomeric or multimeric forms of tubulin, including microtubules.

Genes annotated directly (6):
- tppp3 (tubulin polymerization-promoting protein family member 3): enables, IEA; IBA
- ttll6 (tubulin tyrosine ligase-like family, member 6): enables, ISS; IBA
- agbl5 (AGBL carboxypeptidase 5): enables, ISS; IBA
- tppp2 (tubulin polymerization-promoting protein family member 2): enables, IEA; IBA
- ppp1r42 (protein phosphatase 1, regulatory subunit 42): enables, ISS
- agtpbp1 (ATP/GTP binding carboxypeptidase 1): enables, ISS; IBA

Genes annotated directly: enables, IBA (11):
- agbl2 (AGBL carboxypeptidase 2)
- dlec1 (DLEC1 cilia and flagella associated protein)
- ncalda (neurocalcin delta a)
- ncaldb (neurocalcin delta b)
- si:ch211-140l13.3 (si:ch211-140l13.3)
- stmn2a (stathmin 2a)
- stmn3 (stathmin-like 3)
- stmnd1 (stathmin domain containing 1)
- ttll1 (tubulin tyrosine ligase-like family, member 1)
- ttll4 (tubulin tyrosine ligase-like family, member 4)
- ttll9 (tubulin tyrosine ligase-like family, member 9)

Genes annotated directly: enables, IEA (6):
- ckap5 (cytoskeleton associated protein 5)
- map2 (microtubule-associated protein 2)
- map4l (microtubule associated protein 4 like)
- mapta (microtubule-associated protein tau a)
- maptb (microtubule-associated protein tau b)
- tbcc (tubulin folding cofactor C)

Further genes annotated to more specific terms (178):
kifl, svbp, kif16bb, katnal2, map9, kifc1, apc, camsap1a, kif2c, kif26ba, haus6, hook2, si:dkey-88n24.5, macf1b, map1sb, abraxas1, arl3b, cep57l1, kif26ab, ift74, jmy, prc2, ccsapa, jakmip3, map1sa,
mxg, dst, cep70, mapre3a, si:ch73-375g18.1, kif5aa, gas2l1, map1ab, kif15, cgnb, ccdc69, map6d1, kif5bb, clip2, washc1, si:dkey-26i13.8, kif26bb, reep2, cenpe, kif16ba, ska3, opa1, spire2, katnbl1, kif26aa,
camsap2a, kif21a, stard9, maco1a, mxf, gas2l2, kif1ca, mapre1a, mxe, ska1, clip3, kif20bb, kif13ba, map6a, saxo2, si:cabz01066312.1, cfap157, tbcelb, kif5c, ccdc181, dnm1l, kif3b, kif1b, katna1, cript,
kif5ba, camsap2b, ndel1b, si:ch211-163b2.4, kif22, ndel1a, drc4, trappc14, mapre3b, mid2, kif1ab, fsd1, kif23, dnm1b, reep3b, ccdc88c, spast, hook3, nuf2, spire1a, b9d2, kif1aa, mxa, camsap3, kif7,
gas2a, kif14, tbcd, kif5ab, macf1a, tbce, gapdh, tubgcp3, gas2l3, mtcl1, jakmip1, ccser2b, kif3cb, gas2b, map6b, saxo6, dnal1, fmn2a, hook1, ccdc88b, mxc, kif21b, nusap1, maco1b, camsap1b,
si:ch211-197l9.2, znf207a, map10, prc1b, kif11, mtus1a, kif6, kif3ca, si:dkeyp-115e12.6, rmdn3, kifc3, katnal1, kif13a, kif19, mapre1b, ndc80, kif9, apc2, cep350, jakmip2, krit1, kif28, si:busm1-105l16.2, ift54, spc24,
tpgs1, kif17, kif3a, cenpf, ska2, kif25, reep1, haus4, tubgcp6, clasp2, kif20a, mxd, map1aa, mxb, bloc1s2, fmn1, si:dkey-12h9.6, spag8, znf207b, fmn2b, kif20ba, kif13bb, kif2a, numa1, si:ch211-257p13.3,
abraxas2, katnb1, dnai7

Identifier: GO:0015631
Parent terms: is a cytoskeletal protein binding
Child terms with annotated genes: microtubule binding (172); alpha-tubulin binding (6); gamma-tubulin binding (6); beta-tubulin binding (4)
